Organism: Homo sapiens
Source: miEAA, GO Annotations indirect mature

microRNAs (4):
hsa-miR-18a-3p hsa-miR-222-3p hsa-miR-3065-3p hsa-miR-432-5p

microRNA set: Dsl1/NZR complex (GO:0070939)
